GO term: regulation of cell-matrix adhesion
Species: Drosophila melanogaster
Database: Gene Ontology annotations
Description: Any process that modulates the frequency, rate or extent of attachment of a cell to the extracellular matrix.
Identifier: GO:0001952
Parent terms: is a regulation of cell-substrate adhesion
Regulates: regulates cell-matrix adhesion
Child terms with annotated genes: positive regulation of cell-matrix adhesion (2)
Aspect: biological process
Evidence codes: IMP mutant phenotype; ISS sequence or structural similarity

Genes annotated directly (3):
- Sema2b (Semaphorin 2b): involved in, IMP PMID:26853303
- muskelin (muskelin): involved in, ISS PMID:12384287
- Zasp52 (Z band alternatively spliced PDZ-motif protein 52): involved in, IMP PMID:18166658

Further genes annotated to more specific terms (2):
Rac1 Ret
